Gene list: Tetratricopeptide repeat-containing domain
Species: Homo sapiens
Database: Harmonizome dataset InterPro Predicted Protein Domain Annotations
Link: https://www.ebi.ac.uk/interpro/entry/IPR013026
Set type: protein domain
Association: protein-protein domain associations by sequence similarity to domain signatures
Measurement: association by computational motif search

Genes (127):
AIP, AIPL1, ANAPC7, APPBP2, ASPH, BBS4, CABIN1, CDC16, CDC23, CDC27, CEP70, CFAP70, CRNKL1, CTR9, DNAAF4, DNAJC3, DNAJC7, EMC2, ERCC6L, FICD, FKBP4, FKBP5, FKBP6, FKBP8, FKBPL,
GPSM1, GPSM2, GTF3C3, IFIT1, IFIT1B, IFIT2, IFIT3, IFIT5, IFT56, IFT70A, IFT70B, IFT88, KDM6A, KLC1, KLC2, KLC3, KLC4, LONRF1, LONRF2, LONRF3, LRP2BP, NAA15, NAA16, NAA25, NASP,
NCF2, NOXA1, NPHP3, ODAD4, OGT, P4HA1, P4HA2, PDCD11, PEX5, PEX5L, PPID, PPP5C, PRMT9, PRPF6, RANBP2, RAPSN, RGPD1, RGPD2, RGPD3, RGPD4, RGPD6, RGPD8, RPAP3, SGTA, SGTB,
SKIC3, SPAG1, SRP72, ST13, STIP1, STUB1, SUGT1, TANC1, TANC2, TMTC1, TMTC2, TMTC3, TMTC4, TOMM34, TOMM70, TONSL, TRANK1, TRAPPC12, TTC1, TTC12, TTC13, TTC14, TTC16, TTC17, TTC19,
TTC21A, TTC21B, TTC24, TTC27, TTC28, TTC29, TTC3, TTC31, TTC32, TTC33, TTC34, TTC36, TTC4, TTC5, TTC7A, TTC7B, TTC8, TTC9, TTC9B, TTC9C, UNC45A, UNC45B, UTY, WDTC1, XAB2,
ZC3H7B, ZFC3H1
